Organism: Caenorhabditis elegans
Source: WormBase anatomy annotations

Genes expressed here (26):
- ace-3 (Carboxylic ester hydrolase): WBPaper00049020
- ace-4 (Carboxylic ester hydrolase): WBPaper00049020
- cho-1 (High-affinity choline transporter 1): WBPaper00049020
- daf-9 (3-ketosteroid oxygenase;Cytochrome P450): WBPaper00005086
- dop-6 (G-protein coupled receptors family 1 profile domain-containing protein): WBPaper00050525; WBPaper00060815
- egl-43 (Zinc finger protein egl-43): WBPaper00003422 | enriched, WBPaper00065841
- exc-7 (RRM domain-containing protein): WBPaper00058767
- flp-21 (GLGPRPLRF-amide): WBPaper00006174; WBPaper00024197; WBPaper00050713
- flp-22 (SPSAKWMRF-amide 3): WBPaper00024197
- frpr-18 (FMRFamide peptide receptor frpr-18): WBPaper00050063
- glr-4 (GLutamate Receptor family (AMPA)): WBPaper00004567; WBPaper00060815
- glr-5 (GLutamate Receptor family (AMPA)): WBPaper00004567
- lgc-38 (Gamma-aminobutyric acid receptor subunit beta): WBPaper00050266
- lim-7 (LIM/homeobox protein lim-7): WBPaper00032477
- lin-41 (Protein lin-41): WBPaper00061922
- nlg-1 (Carboxylesterase type B domain-containing protein;Neuroligin-1): WBPaper00035615; WBPaper00038444 | enriched, WBPaper00065841
- ocr-2 (Ion transport domain-containing protein): WBPaper00060815 | enriched, WBPaper00065841
- smp-2 (Sema domain-containing protein): uncertain, WBPaper00005258
- sox-2 (HMG box domain-containing protein;Transcription factor sox-2): WBPaper00047042; WBPaper00048517
- tax-2 (Cyclic nucleotide-binding domain-containing protein): uncertain, WBPaper00060815
- unc-103 (Cyclic nucleotide-binding domain-containing protein;Potassium voltage-gated channel unc-103): WBPaper00027020
- unc-17 (Vesicular acetylcholine transporter unc-17): WBPaper00049020; WBPaper00060815
- unc-7 (Innexin;Innexin unc-7): WBPaper00034741
- unc-86 (Transcription factor unc-86): WBPaper00001357; WBPaper00060123; WBPaper00060815
- unc-9 (Innexin;Innexin unc-9): WBPaper00034741
- wrk-1 (Ig-like domain-containing protein): uncertain, WBPaper00033047

Genes expressed here: WBPaper00060123 (14):
ceh-21, ceh-48, ceh-88, ceh-39, ceh-74, ceh-31, ceh-44, ceh-82, ceh-41, ceh-30, ceh-100, ceh-58, ceh-38, ceh-89

Genes expressed here: WBPaper00060815 (5):
srh-15, acr-5, flp-32, glr-8, acr-2

Genes expressed here: enriched, WBPaper00065841 (197):
wdr-60 cla-1 lgc-49 R11G1.7 acr-20 irk-2 paf-1 F46B3.2 rabr-2 mks-5 ZK757.10 C45G9.11 F09E10.6 F56F3.7 C50B8.5 best-23 nlp-79 glb-4 amt-2 amt-3 F32D1.3 F36D4.1 bbs-5 osm-5 nphp-2
flp-33 T21C9.11 mec-9 tbb-4 iglr-3 F54C9.7 twk-46 bas-1 F18G5.6 egl-23 syd-1 R10F2.4 nlp-55 nssp-68 F13E6.2 gcy-37 twk-25 gar-3 R11F4.2 che-12 fmi-1 osm-1 dyf-6 lgc-58 lgc-20
tph-1 ttll-11 F49E12.8 clc-7 glam-3 F23C8.13 Y45G5AM.6 twk-3 lron-15 dyf-2 exp-2 set-11 trp-4 kin-32 ptrg-1 del-2 ifta-1 alr-1 shc-2 F40G12.2 ccep-290 F46F2.4 cdkl-1 mks-3 nlp-68
lgc-54 nssp-73 che-2 nssp-28 ten-1 tbx-2 snt-2 che-3 cat-2 tba-9 C27A2.8 flp-9 ptp-8 mapk-15 C06E7.2 wrt-9 nssp-10 dyf-3 dyf-1 C06C3.3 ZC13.2 nlp-69 acs-24 lgc-10 egl-2
tiam-1 nphp-4 cdh-12 glb-14 efhc-1 exp-1 K08F8.7 F45H10.5 lin-39 bbs-9 frpr-9 tmem-189 ZC449.8 ift-20 mgl-1 Y17D7C.9 dat-1 hot-4 che-11 arrd-23 glb-28 ift-81 F59F3.6 F36D4.4 nssp-67
osm-12 shw-1 Y102A11A.9 nlp-45 F58H7.1 dyf-11 F59B10.2 flp-12 aqp-6 F47G4.5 gogo-1 nekl-4 daf-7 nssp-86 R12G8.1 dmsr-3 lad-2 asic-1 kvs-5 twk-43 mab-23 T08G11.3 fbxc-41 bbs-1 lgc-9
C29F7.1 ifta-2 zchc-1A ZK185.2 txt-13 del-3 Y97E10AL.1 flp-4 R11G1.1 dyf-18 inx-19 F09E10.7 ift-139 C05D9.4 che-13 osm-6 die-1 lgc-53 acc-2 F56F11.1 cca-1 dop-2 fmil-1 Y64G10A.7 nlp-88
nca-2 cat-6 ast-1 ctdh-1 bbs-8 C09E7.10 bbs-2 maph-9 hst-3.2 nssp-2 C04A11.2 twnk-1 cat-1 cil-7 fkh-8 dyf-5 dyf-13 F53A2.1 npr-1 C33A12.4 ift-74 scd-2

Structure: URADR
Ring motor neuron
Identifier: WBbt:0004936
Parent terms: is a URA; is a head neuron; part of anterior ganglion (post)
